microRNA: hsa-miR-1296-3p
Species: Homo sapiens
Database: DIANA-TarBase v9

Targets supported by HITS-CLIP (104):
- ACHE (acetylcholinesterase (Yt blood group))
- ACLY (ATP citrate lyase)
- AHSA1 (activator of HSP90 ATPase activity 1)
- AKAP12 (A-kinase anchoring protein 12)
- AMER2 (APC membrane recruitment protein 2)
- ANKRD52 (ankyrin repeat domain 52)
- APLP2 (amyloid beta precursor like protein 2)
- ARID1A (AT-rich interaction domain 1A)
- ARRB2 (arrestin beta 2)
- ASTN1 (astrotactin 1)
- ATP1A3 (ATPase Na+/K+ transporting subunit alpha 3)
- BTBD1 (BTB domain containing 1)
- CAMK2A (calcium/calmodulin dependent protein kinase II alpha)
- CCAR2 (cell cycle and apoptosis regulator 2)
- CHD4 (chromodomain helicase DNA binding protein 4)
- CLCC1 (chloride channel CLIC like 1)
- CNTN1 (contactin 1)
- COX5A (cytochrome c oxidase subunit 5A)
- CRTC2 (CREB regulated transcription coactivator 2)
- CSF3R (colony stimulating factor 3 receptor)
- CSMD2 (CUB and Sushi multiple domains 2)
- DENND6B (DENN domain containing 6B)
- DST (dystonin)
- DUT (deoxyuridine triphosphatase)
- DYNC1H1 (dynein cytoplasmic 1 heavy chain 1)
- EFNA5 (ephrin A5)
- EIF1 (eukaryotic translation initiation factor 1)
- EIF3M (eukaryotic translation initiation factor 3 subunit M)
- EIF4ENIF1 (eukaryotic translation initiation factor 4E nuclear import factor 1)
- ENC1 (ectodermal-neural cortex 1)
- ENSG00000273217
- ENSG00000285238
- ENSG00000285505
- FAAH (fatty acid amide hydrolase)
- FKBP4 (FKBP prolyl isomerase 4)
- GAP43 (growth associated protein 43)
- GGT7 (gamma-glutamyltransferase 7)
- HSPA13 (heat shock protein family A (Hsp70) member 13)
- INTS10 (integrator complex subunit 10)
- IRF2BP2 (interferon regulatory factor 2 binding protein 2)
- KCND3 (potassium voltage-gated channel subfamily D member 3)
- KCNH2 (potassium voltage-gated channel subfamily H member 2)
- KDM3B (lysine demethylase 3B)
- L1CAM (L1 cell adhesion molecule)
- LARP1 (La ribonucleoprotein 1, translational regulator)
- LNX1 (ligand of numb-protein X 1)
- MAD2L1BP (MAD2L1 binding protein)
- MAP1B (microtubule associated protein 1B)
- MAP4K4 (mitogen-activated protein kinase kinase kinase kinase 4)
- MEF2C (myocyte enhancer factor 2C)
- MSI2 (musashi RNA binding protein 2)
- MT-ND4 (mitochondrially encoded NADH dehydrogenase 4)
- NDUFS1 (NADH:ubiquinone oxidoreductase core subunit S1)
- NIM1K (NIM1 serine/threonine protein kinase)
- NIPA2 (NIPA magnesium transporter 2)
- NISCH (nischarin)
- NOVA2 (NOVA alternative splicing regulator 2)
- OGT (O-linked N-acetylglucosamine (GlcNAc) transferase)
- PCDHA1 (protocadherin alpha 1)
- PCDHA10 (protocadherin alpha 10)
- PCDHA11 (protocadherin alpha 11)
- PCDHA12 (protocadherin alpha 12)
- PCDHA13 (protocadherin alpha 13)
- PCDHA2 (protocadherin alpha 2)
- PCDHA3 (protocadherin alpha 3)
- PCDHA4 (protocadherin alpha 4)
- PCDHA5 (protocadherin alpha 5)
- PCDHA6 (protocadherin alpha 6)
- PCDHA7 (protocadherin alpha 7)
- PCDHA8 (protocadherin alpha 8)
- PCDHA9 (protocadherin alpha 9)
- PCDHAC1 (protocadherin alpha subfamily C, 1)
- PCDHAC2 (protocadherin alpha subfamily C, 2)
- PIKFYVE (phosphoinositide kinase, FYVE-type zinc finger containing)
- PIN1 (peptidylprolyl cis/trans isomerase, NIMA-interacting 1)
- PNMA8A (PNMA family member 8A)
- PPP2R5D (protein phosphatase 2 regulatory subunit B'delta)
- PRPF8 (pre-mRNA processing factor 8)
- R3HCC1 (R3H domain and coiled-coil containing 1)
- RAD1 (RAD1 checkpoint DNA exonuclease)
- RANBP9 (RAN binding protein 9)
- RAP2C (RAP2C, member of RAS oncogene family)
- RAPGEF6 (Rap guanine nucleotide exchange factor 6)
- SCN3A (sodium voltage-gated channel alpha subunit 3)
- SEC31A (SEC31 homolog A, COPII component)
- SLAIN2 (SLAIN family member 2)
- SLC38A2 (solute carrier family 38 member 2)
- SMG8 (SMG8 nonsense mediated mRNA decay factor)
- SRSF8 (serine and arginine rich splicing factor 8)
- SSBP3 (single stranded DNA binding protein 3)
- SYT7 (synaptotagmin 7)
- TAOK2 (TAO kinase 2)
- TENM2 (teneurin transmembrane protein 2)
- TRAPPC14 (trafficking protein particle complex subunit 14)
- TRIM36 (tripartite motif containing 36)
- TTC27 (tetratricopeptide repeat domain 27)
- UGT8 (UDP glycosyltransferase 8)
- UNC13C (unc-13 homolog C)
- ZC2HC1A (zinc finger C2HC-type containing 1A)
- ZDHHC13 (zDHHC palmitoyltransferase 13)
- ZFYVE9 (zinc finger FYVE-type containing 9)
- ZNF106 (zinc finger protein 106)
- ZNF281 (zinc finger protein 281)
- ZNF706 (zinc finger protein 706)

Targets supported by qCLASH (3):
- HMGA2 (high mobility group AT-hook 2)
- RPS2 (ribosomal protein S2)
- TKT (transketolase)
